Scheuermann's disease
Mus musculus, Rat Genome Database disease ontology annotations

An osteochondrosis that results in abnormal bone growth and curvature located in thoracic vertebral column.

Identifier: DOID:13300
Synonyms: adolescent kyphoses; Adolescent Kyphosis; juvenile kyphoses; Juvenile Kyphosis; juvenile osteochondritis of the spine; juvenile osteochondrosis of Scheurermann
Parent terms: is a kyphosis; is a Spinal Osteochondrosis
Evidence codes: IAGP association of genotype and phenotype; ISO sequence orthology

Genes annotated directly (3):
- Nfix (nuclear factor I/X): IAGP from MouseDO
- Myt1l (myelin transcription factor 1-like): ISO from ClinVar PMID:25741868
- Clec3b (C-type lectin domain family 3, member b): IAGP from MouseDO
